Gene list: BL7759 (ABCC4)
Species: Homo sapiens
Database: Harmonizome dataset NURSA Protein Complexes
Set type: protein complex
Association: protein-protein complex associations by identification of protein in complex recovered using IP-MS
Measurement: protein complex by immuno-precipitation followed by mass spectrometry

Genes (92):
- KNSTRN (kinetochore localized astrin (SPAG5) binding protein)
- S100A8 (S100 calcium binding protein A8)
- TPM3 (tropomyosin 3)
- STAG1 (STAG1 cohesin complex component)
- TPM4 (tropomyosin 4)
- NVL (nuclear VCP like)
- NUMA1 (nuclear mitotic apparatus protein 1)
- HSPA6 (heat shock protein family A (Hsp70) member 6)
- TUBB7P (tubulin beta 7 pseudogene)
- TOP2A (DNA topoisomerase II alpha)
- HSPA1B (heat shock protein family A (Hsp70) member 1B)
- MTMR1 (myotubularin related protein 1)
- FLNA (filamin A)
- HSP90AA1 (heat shock protein 90 alpha family class A member 1)
- HSPA8 (heat shock protein family A (Hsp70) member 8)
- MYL6 (myosin light chain 6)
- EIF4ENIF1 (eukaryotic translation initiation factor 4E nuclear import factor 1)
- HSPA2 (heat shock protein family A (Hsp70) member 2)
- ACTG1 (actin gamma 1)
- TUBA1C (tubulin alpha 1c)
- MLH1 (mutL homolog 1)
- UBA52 (ubiquitin A-52 residue ribosomal protein fusion product 1)
- HECTD4 (HECT domain E3 ubiquitin protein ligase 4)
- LMNA (lamin A/C)
- SMC1A (structural maintenance of chromosomes 1A)
- LRRC10 (leucine rich repeat containing 10)
- EEF1A1 (eukaryotic translation elongation factor 1 alpha 1)
- DLST (dihydrolipoamide S-succinyltransferase)
- TGM1 (transglutaminase 1)
- DSG1 (desmoglein 1)
- GOLGB1 (golgin B1)
- FHL3 (four and a half LIM domains 3)
- SMC3 (structural maintenance of chromosomes 3)
- WAPL (WAPL cohesin release factor)
- TLK2 (tousled like kinase 2)
- EEF1A2 (eukaryotic translation elongation factor 1 alpha 2)
- TRIM39 (tripartite motif containing 39)
- HSPBP1 (HSPA (Hsp70) binding protein 1)
- MTMR4 (myotubularin related protein 4)
- PRKAR2A (protein kinase cAMP-dependent type II regulatory subunit alpha)
- ZC3HC1 (zinc finger C3HC-type containing 1)
- RGS5 (regulator of G protein signaling 5)
- DCD (dermcidin)
- SBF1 (SET binding factor 1)
- DNHD1 (dynein heavy chain domain 1)
- ACTG2 (actin gamma 2, smooth muscle)
- PDS5A (PDS5 cohesin associated factor A)
- SON (SON DNA and RNA binding protein)
- DSP (desmoplakin)
- MYH9 (myosin heavy chain 9)
- FLACC1 (flagellum associated containing coiled-coil domains 1)
- PKP1 (plakophilin 1)
- HSPA5 (heat shock protein family A (Hsp70) member 5)
- NDRG1 (N-myc downstream regulated 1)
- FYCO1 (FYVE and coiled-coil domain autophagy adaptor 1)
- TUBB6 (tubulin beta 6 class V)
- UNC13A (unc-13 homolog A)
- SPAG5 (sperm associated antigen 5)
- TUBA3E (tubulin alpha 3e)
- PCBP1 (poly(rC) binding protein 1)
- HSP90AB1 (heat shock protein 90 alpha family class B member 1)
- XRCC5 (X-ray repair cross complementing 5)
- MYH10 (myosin heavy chain 10)
- TAPBP (TAP binding protein)
- TUBB2A (tubulin beta 2A class IIa)
- UBP1 (upstream binding protein 1)
- PMS1 (PMS1 homolog 1, mismatch repair system component)
- MGA (MAX dimerization protein MGA)
- MAPK10 (mitogen-activated protein kinase 10)
- TUBB4B (tubulin beta 4B class IVb)
- XRCC6 (X-ray repair cross complementing 6)
- JUP (junction plakoglobin)
- USP9X (ubiquitin specific peptidase 9 X-linked)
- AHNAK (AHNAK nucleoprotein)
- HSPB1 (heat shock protein family B (small) member 1)
- LYZ (lysozyme)
- TUBB (tubulin beta class I)
- VIM (vimentin)
- HSPA1L (heat shock protein family A (Hsp70) member 1 like)
- LGALS7B (galectin 7B)
- CTSD (cathepsin D)
- MYL12B (myosin light chain 12B)
- CALCOCO2 (calcium binding and coiled-coil domain 2)
- HNRNPU (heterogeneous nuclear ribonucleoprotein U)
- PARD6B (par-6 family cell polarity regulator beta)
- PLPPR4 (phospholipid phosphatase related 4)
- MYH14 (myosin heavy chain 14)
- DDB1 (damage specific DNA binding protein 1)
- CLUH (CLUH binding protein of NUMT mRNA)
- S100A9 (S100 calcium binding protein A9)
- B3GLCT (beta 3-glucosyltransferase)
- TJAP1 (tight junction associated protein 1)
